Organism: Caenorhabditis elegans
Source: WormBase phenotype annotations

Genes whose perturbation gives this phenotype (35):
- bcl-7 (BCL7-like protein): (allele) WBPaper00046304
- bub-1 (Mitotic checkpoint serine/threonine-protein kinase bub-1): (allele) WBPaper00033465; (RNAi) WBPaper00061786
- cacn-1 (Splicing factor Cactin): (RNAi) WBPaper00045459
- cdc-42 (Cell division control protein 42 homolog): (RNAi) WBPaper00046295
- ceh-16 (Homeobox protein engrailed-like ceh-16): (allele) WBPaper00042342
- cye-1 (G1/S-specific cyclin-E): (allele) WBPaper00029347
- dsh-1 (DiSHevelled related): (RNAi) WBPaper00037838
- dsh-2 (DiSHevelled related): (RNAi) WBPaper00037838
- ect-2 (Protein ECT2): (RNAi) WBPaper00046295
- egl-18 (Putative transcription factor egl-18): (allele) WBPaper00042342; (RNAi) WBPaper00042342
- F55A8.7: (allele) WBPaper00042342
- F59G1.10 (ncRNA): (allele) WB:WBVar00143592
- F59G1.12 (ncRNA): (allele) WB:WBVar00143592
- F59G1.13 (ncRNA): (allele) WB:WBVar00143592
- F59G1.4 (LisH domain-containing protein;VQ domain-containing protein): (allele) WB:WBVar00143592
- hbl-1 (C2H2-type domain-containing protein;Hunchback-like protein): (RNAi) WBPaper00037838
- him-1 (Structural maintenance of chromosomes protein 1): (RNAi) WBPaper00035325
- hmg-4 (FACT complex subunit SSRP1-A): (RNAi) WBPaper00061786
- hsp-110 (Heat shock protein 110): (RNAi) WBPaper00061452
- kin-20 (Casein kinase I isoform delta): (RNAi) WBPaper00037838
- lin-28 (Protein lin-28): (RNAi) WBPaper00028857
- lin-4 (ncRNA): (allele) WB:WBVar00143592
- lin-41 (Protein lin-41): (RNAi) WBPaper00037838
- lin-42 (PAS domain-containing protein;Period protein homolog lin-42): (RNAi) WBPaper00037838
- lin-43: (allele) WB:WBVar00603961
- lin-46 (MoeA N-terminal and linker domain-containing protein): (allele) WBPaper00058684
- lit-1 (Serine/threonine kinase NLK): (RNAi) WBPaper00037609; (RNAi) WBPaper00037838; (RNAi) WBPaper00046295
- mdf-2 (HORMA domain-containing protein;Mitotic spindle assembly checkpoint protein MAD2A): (allele) WBPaper00037616
- mog-7 (GCF C-terminal domain-containing protein): (RNAi) WBPaper00061786
- mom-4 (Mitogen-activated protein kinase kinase kinase mom-4): (RNAi) WBPaper00037838
- pst-1 (Adenosine 3'-phospho 5'-phosphosulfate transporter 1): (allele) WBPaper00036358
- sys-1 (Beta-catenin homolog sys-1): (RNAi) WBPaper00037838
- tbx-35 (T-box transcription factor tbx-35): (RNAi) WBPaper00061786
- wrm-1 (Armadillo repeat-containing protein wrm-1): (RNAi) WBPaper00037609; (RNAi) WBPaper00037838
- ykt-6 (synaptobrevin family protein): (RNAi) WBPaper00034768

Phenotype: fewer seam cells
The population of the lateral, alae-producing epithelial cells (seam cells) is reduced compared to control animals.
Identifier: WBPhenotype:0001923
Parent terms: is a cell number decreased; is a hypodermis development variant
